# PMC4636226-pone.0141171.s004.xls-Genes Down mRNA-Unnamed 30

Organism: Homo sapiens
Source: Enrichr library Rummagene signatures
Set type: gene sets mined from supplementary tables of open-access papers
Resource: https://rummagene.com/

Labelled down (158):
ABCG1, ARID5A, ARRB1, ARRDC2, ATP2B1, BACH1, BACH2, BCL3, CALHM6, CAMK2D, CCR4, CD28, CD300A, CD68, CD83, CDKN1A, CDKN1C, CERK, CFD, CFP, CHD1, CNOT6L, CPQ, CREM, CRYBG1,
CSF1R, CST3, CTSS, CUX1, CX3CR1, DCTN6, DDX21, DDX6, DHRS3, DUSP16, DYNLT1, EZR, FAM110A, FBXL3, FCER1A, FCER1G, FCGR3A, FCGR3B, FCN1, FCN2, FGL2, FGR, FOSL2, G3BP2, GABARAPL1,
GABARAPL3, GIMAP7, GLIPR1, GNS, GOLT1B, GPR132, GSTM1, GSTM5, HBA1, HBA2, HBB, HBD, HBP1, HCK, HIF1A, HLA-DRB1, HLA-DRB3, HLA-DRB4, HLA-DRB5, HMOX1, HSPA13, IFI30, IFITM2, IFITM3, IFNGR1,
INSIG1, IP6K1, ITGAM, KCNQ1, KIAA0930, KLF3, KLHL24, KLRB1, KRT1, LAPTM4A, LFNG, LYN, LYPD3, MAN2C1, METRNL, MS4A7, MTFP1, MTMR6, NAMPT, NFE2L2, NINJ1, NR1D1, NR1D2, NR4A2, OPA1,
P2RY10, PAFAH1B2, PAG1, PASK, PDE4D, PER1, PFKFB3, PIK3AP1, PIK3CA, PIK3R1, PNPLA8, PPP1CB, PSAP, PYROXD1, RAB21, RAB30, RAB8B, RHOC, RNF125, RORA, RPS26, RPS26P11, S1PR1, SAMSN1, SC5D,
SDCBP, SDE2, SELENON, SERINC1, SERPINA1, SESN3, SGTB, SIDT2, SLC25A37, SLC2A14, SLC2A3, SPI1, SPON2, TCP11L2, TGFBR3, TIMP1, TMEM127, TNFRSF1B, TNIK, TOR1AIP1, TRAF1, TRIM8, TRMO, TTC38, TXNRD3,
TYMP, TYROBP, UNC93B1, USP3, VPS37B, WARS1, YPEL5, ZBTB18

Study: PMC4636226
